Organism: Homo sapiens
Source: Alliance of Genome Resources disease annotations
Evidence codes: IAGP association of genotype and phenotype; IEA electronic annotation

Associated genes (1):
- ORC4 (origin recognition complex subunit 4): implicated, IAGP | implicated via orthology, IEA based on Orc4 (Dme)

Disease: Meier-Gorlin syndrome 2
A Meier-Gorlin syndrome that has material basis in homozygous or compound heterozygous mutation in the ORC4 gene on chromosome 2q23.
Identifier: DOID:0080513
Synonyms: MGORS2; ORC4-related condition; ORC4-RELATED DISORDERS
Parent terms: is a autosomal recessive disease; is a Meier-Gorlin syndrome
